microRNA set: SESN2
Species: Homo sapiens
Database: miEAA, miRTarBase mature

microRNAs (104):
hsa-miR-203b-3p, hsa-miR-5197-5p, hsa-miR-4732-3p, hsa-miR-130a-5p, hsa-miR-1184, hsa-miR-6736-5p, hsa-miR-4779, hsa-miR-1262, hsa-miR-6780b-5p, hsa-miR-4725-5p, hsa-miR-4271, hsa-miR-6809-5p, hsa-miR-4739, hsa-miR-6722-3p, hsa-miR-425-3p, hsa-miR-7973, hsa-miR-199b-5p, hsa-miR-6804-5p, hsa-miR-4728-5p, hsa-miR-1207-5p, hsa-miR-20b-5p, hsa-miR-23b-3p, hsa-miR-4660, hsa-miR-31-5p, hsa-miR-766-5p,
hsa-miR-4474-3p, hsa-miR-5047, hsa-miR-4695-5p, hsa-miR-3915, hsa-miR-6785-5p, hsa-miR-4747-5p, hsa-miR-6510-5p, hsa-miR-182-5p, hsa-miR-6876-5p, hsa-miR-1271-5p, hsa-miR-3912-5p, hsa-miR-4257, hsa-miR-3202, hsa-miR-644a, hsa-miR-93-5p, hsa-miR-106b-5p, hsa-miR-1257, hsa-miR-4701-3p, hsa-miR-34c-5p, hsa-miR-4476, hsa-miR-5195-3p, hsa-miR-149-3p, hsa-miR-1909-3p, hsa-miR-20a-5p, hsa-miR-199a-5p,
hsa-miR-891a-3p, hsa-miR-4725-3p, hsa-miR-6783-5p, hsa-miR-6128, hsa-miR-1301-3p, hsa-miR-4265, hsa-miR-875-3p, hsa-miR-17-3p, hsa-miR-4763-3p, hsa-miR-4464, hsa-miR-484, hsa-miR-622, hsa-miR-4748, hsa-miR-449a, hsa-miR-145-5p, hsa-miR-4455, hsa-miR-1299, hsa-miR-6721-5p, hsa-let-7a-5p, hsa-miR-4281, hsa-miR-6771-5p, hsa-miR-5196-5p, hsa-miR-3173-3p, hsa-miR-335-5p, hsa-miR-34a-5p,
hsa-miR-4790-3p, hsa-miR-4533, hsa-miR-6815-3p, hsa-miR-23a-3p, hsa-miR-519d-3p, hsa-miR-23c, hsa-miR-4322, hsa-miR-17-5p, hsa-miR-106a-3p, hsa-miR-1321, hsa-miR-3158-5p, hsa-miR-4756-5p, hsa-miR-1205, hsa-miR-3928-3p, hsa-miR-449b-5p, hsa-miR-6891-5p, hsa-miR-133a-3p, hsa-miR-6883-5p, hsa-miR-96-5p, hsa-miR-548au-3p, hsa-miR-1825, hsa-miR-5697, hsa-miR-3688-5p, hsa-miR-4266, hsa-miR-4296,
hsa-miR-6124, hsa-miR-193b-3p, hsa-miR-5093, hsa-miR-6847-5p
